Organism: Drosophila melanogaster
Source: FlyBase gene groups

Members (2):
- CG9399 (uncharacterized protein)
- Mpc1

Gene group: Mitochondrial pyruvate carrier complex - mpc2a variant (MPC2AC)
Identifier: FBgg0002133
